verruciform xanthoma of skin
Homo sapiens, Harmonizome dataset DISEASES Text-mining Gene-Disease Association Evidence Scores

Set type: disease
Association: gene-disease associations from automated text-mining of biomedical literature
Measurement: association by text-mining

Genes (19):
NSDHL, CD68, LGALS7B, MSR1, PGM1, LYZ, HAVCR1, GP6, GP5, LGALS7, HSD3B1, ENO2, S100A9, PTPRC, CCL2, PCNA, MMP2, CCR2, GZMB
